Set: TERF2
Organism: Homo sapiens
Source: Harmonizome dataset NURSA Protein-Protein Interactions
Set type: interacting protein
Association: protein-protein associations by co-occurrence of proteins in complexes recovered using IP-MS
Measurement: protein complex by immuno-precipitation followed by mass spectrometry
telomeric repeat binding factor 2. This gene encodes a telomere specific protein, TERF2, which is a component of the telomere nucleoprotein complex. This protein is present at telomeres in metaphase of the cell cycle, is a second negative regulator of telomere length and plays a key role in the protective activity of telomeres. While having similar telomere binding activity and domain organization, TERF2 differs from TERF1 in that its N terminus is basic rather than acidic. [provided by RefSeq, Jul 2008] (NCBI Entrez Gene Database, 7014)
Link: http://www.ncbi.nlm.nih.gov/gene/7014

Genes (4):
- TERF2IP (TERF2 interacting protein)
- TINF2 (TERF1 interacting nuclear factor 2)
- ACD (ACD shelterin complex subunit and telomerase recruitment factor)
- POT1 (protection of telomeres 1)
